Calcium signaling in the CD4+ TCR pathway
Rattus norvegicus, NCI-Nature Pathway Interaction Database, Enrichment Map gene sets

Note: members projected from human orthologs

Genes (21):
Akap5, Batf3, Cabin1, Cd40lg, Chp1, Csf2, Faslg, Fkbp1a, Fos, Fosl1, Ifng, Il2, Il2ra, Il4, Jun, Junb, Nfatc3, Pou2f1, Prkaca, Ptgs2, Rcan2
